# Myasthenia familial

Organism: Homo sapiens
Source: Enrichr library Rare Diseases GeneRIF ARCHS4 Predictions
Set type: genes associated with a disease
Resource: https://www.ncbi.nlm.nih.gov/gene/about-generif

Genes (200):
CYBA, SAMHD1, TICAM1, GBP2, CORO7, AP5B1, CFP, VSIR, PTPN6, MX2, IRF7, LILRB4, ARHGAP25, MYO9B, HLA-DPB1, LILRA5, CTSZ, CORO1A, HCLS1, TNIP1, ADAM8, ADGRE2, FCER1G, NFKB1, RAC2,
CSF2RB, LILRB1, GPSM3, PILRA, VASP, BCL3, CD274, SBNO2, AOAH, TLR2, RPS6KA1, DOK3, HLA-DMB, TCIRG1, HCK, CYTH1, RIN3, RAPGEF1, LCP2, ADA2, TYROBP, ZC3H12A, ARHGAP30, EHD1, RELB,
PLCB2, NLRC5, LILRB2, TAP1, LAPTM5, ADORA2A, LSP1, STAT6, LYN, VAV1, TNFRSF1B, MOB3C, PIK3AP1, OAS1, CASP5, PIK3CD, OAS2, IFNGR2, IRF5, MSC, HLA-C, SIGLEC9, RASSF5, TYMP, NPL,
WAS, WIPF1, LILRB3, CD86, IL6R, LCP1, APOBR, FGR, MYD88, IL10RA, DPEP2, SECTM1, MGAT1, FMNL1, MPEG1, CYTH4, PPM1M, NOD2, AKNA, APBB1IP, SIPA1, SLAMF7, FERMT3, EPSTI1, SMAP2,
HLA-DRB3, IRF1, IRF9, SELPLG, ITGAX, NCF2, CLEC7A, NCF1, THEMIS2, EHBP1L1, HLA-A, CD4, CTSS, SPI1, PRKCD, TNFAIP2, TLR8, ACSL1, ELF4, TRIM25, TFEB, NFAM1, LITAF, PIK3R5, IRF2,
DOCK2, CD53, OSCAR, EFHD2, NCF1B, ISG20, STX11, ELL, PARP10, FCGRT, RNF19B, NFKB2, CLEC4E, STK40, CDC42SE1, AMPD3, LILRA6, SH3BP1, TNFAIP8, PLEKHO2, ARHGAP27, DHX58, TRAF1, CD48, LRRC25,
SQOR, NCF1C, ARHGAP45, MYO1F, GLIPR2, CSK, ARAP1, ARHGAP9, EMILIN2, TBXAS1, ALOX5, ICAM1, NFKBIE, GPR132, LGALS9, RHOG, IFI30, TLR4, STXBP2, MAN2B1, HLA-B, AQP9, C5AR1, CASP4, CD40,
ADCY7, EVI2B, IGSF6, PTAFR, PPP1R18, IL17RA, UNC93B1, HLA-E, CCR1, CYBB, GRN, PLEKHO1, NCF4, ARRB2, GMIP, ADGRE5, MOB3A, TNFRSF14, SLC15A3, SLC43A2, NINJ1, SIGLEC1, NCKAP1L, CD68, MYO1G
